GO term: otolith mineralization completed early in development
Species: Homo sapiens
Database: Gene Ontology annotations
Description: The formation of otoliths during embryogenesis with completion in early postembryonic development. Formation occurs by precipitation of specific crystal forms of calcium carbonate around an organic core of extracellular matrix proteins. Otoconia (otoliths) are small (~10 micron) dense extracellular particles present in the otolith end organs of the vertebrate inner ear.
Identifier: GO:0031173
Synonyms: otoconia mineralization; otoconium mineralization
Parent terms: is a otolith mineralization
Aspect: biological process
Evidence codes: ISS sequence or structural similarity

Genes annotated directly (1):
- ATG4B (autophagy related 4B cysteine peptidase): involved in, ISS
